Organism: Homo sapiens
Source: miEAA, miRPathDB GO Biological process mature

microRNAs (1):
hsa-miR-451a

microRNA set: positive regulation of synaptic transmission glutamatergic
